Organism: Mus musculus
Source: RegNetwork

Targets (3):
Dlx1, Gtf2a1l, Alx4

Regulator: Cdx4 (caudal type homeobox 4)
